Gene list: Prostatitis
Species: Homo sapiens
Database: Harmonizome dataset CTD Gene-Disease Associations
Description: Infiltration of inflammatory cells into the parenchyma of PROSTATE. The subtypes are classified by their varied laboratory analysis, clinical presentation and response to treatment. (Experimental Factor Ontology, EFO_0003830)
Link: http://ctdbase.org/detail.go?type=disease&acc=MESH:D011472
Set type: disease
Association: gene-disease associations by manual literature curation
Measurement: association by literature curation

Genes (249):
IL10 IGF1R CYP3A4 AR GNRH1 PRLR SFN CYP1A1 CCND1 FADD GHR HMGB2 ODC1 FOS TIMP3 RARA PGR CAT CFLAR CTNNB1 COL3A1 TGFB2 MED11 SMTNL2 GADD45A
NR3C1 ABCD3 CCNB1 ECE1 TUBB6 ATP2B1 PLAU HIF1A PARP12 CYP4B1 CEBPA NRIP1 IL1B EDN1 ESR1 NUP107 IGF1 HDAC8 GAL TIPARP CYP1A2 CASP9 DNMT3B CDKN1A EGFR
STAT1 FGF2 MCL1 SCNN1A PARP9 PPARGC1A PIM1 CYP1B1 MYH14 RELA LHB CXCL10 CCNE1 MKLN1 ACTA2 CYP17A1 BCL2L1 EGF MSMO1 NMI GSTP1 GOT1 PALS2 GPATCH4 CDK2
MMP14 AQP1 KLK3 CYP2E1 FGD4 BDNF BAX GADD45G PDGFA ABCC1 JUND PIK3R1 ANGPTL2 DHX9 CPEB2 ATP2A2 OAS1 GSK3B CYP19A1 PRKD1 CASP6 RAD51 TSPAN8 TP53 NFKBIA
TGFB1 HPCAL1 TRPV6 HSDL2 TNS3 IRS1 DNMT1 CDKN1B IGF2 KDELR3 FSHR H2BC17 AHR OGA BRCA1 VEGFA JUN COL1A1 HSP90B1 STAT2 CXCR4 CCND2 TFF1 TES HDAC2
DST PCNA FOXA1 ESR2 EGR1 PLSCR1 STAT3 PLGRKT TNF SCD IFNG LMCD1 NR5A1 TNFRSF19 RPS6KA3 IL6 PSRC1 ANGPT1 SDK1 DDIT3 NR4A1 TEK CGA AHNAK BCL3
BIRC3 ARRDC3 MUC1 PNPLA2 GPD2 TNFRSF1A PHLDA3 DBP FSHB LPIN1 CEP83 OSGEPL1 GSR CCN2 VPS8 UBQLN4 DNAJC3 CYP2C8 TOP2A PROM1 BAD MRPS27 SFPQ MAF GJA1
COL18A1 CLU VIM FASLG NFKB1 HRAS SAMD9 IFIT1 CEBPB SREBF1 EFNA1 PFKFB3 MMD2 NUP133 DGKH EIF2S3 MIR93 DUSP1 STAR FADS1 MYC MDM2 PLA2G2A STC2 NFKBIB
SOX9 ABCG2 SENP5 DPF1 HMOX1 CDK4 TH PTHLH TNFSF10 COL4A1 IRS2 TGFBR1 CLDN1 NFIL3 DNMT3A DAPK1 P4HB NOS2 GUSB MMP12 ETFRF1 CBFA2T3 MAPK9 JAK1 BRCA2
CCNA2 ATP1B1 HSD17B1 THOC1 SNX4 PAK1IP1 ADRA1B PIK3CA PNPT1 FOXL2 GNPTAB DDX60 FASTKD2 MRPL33 CDC25B TGFB3 ATF3 MAPK14 CSHL1 FADS2 CYP24A1 FAM110C OAS3 GOLIM4
